Relations of Homo sapiens TRAFD1 in MSigDB transcription factor motif sets, through Pathway Commons

TRAFD1 has its expression controlled by MYB.